# absent otoliths

Organism: Rattus norvegicus
Source: Rat Genome Database, Mammalian Phenotype annotations

absence of the crystalline calciferous particles adhering to the otolithic membrane

Genes whose perturbation gives this phenotype (1):
- Cyba (cytochrome b-245 alpha chain): PMID:19406829

Identifier: MP:0002978
Synonyms: absent ear crystals; absent otoconia; absent otoconial crystals; absent statoconia; absent statoliths
Parent terms: is a decreased otolith number
